# kinin signaling pathway

Organism: Homo sapiens
Source: Rat Genome Database Pathway Ontology annotations
Evidence codes: IDA direct assay; TAS traceable author statement

The active kinin peptides generated by the kallikrein-kinin cascade - bradykinin, kallidin and their C-terminal processed metabolites, signal via two G-protein coupled (GPCR) receptors. The two receptors employ similar signaling pathways but also exhibit distinct patterns. Type 1 receptor is inducible, type 2 is ubiquitous and can form heterodimers with angiotensin II receptors.

Genes annotated directly (6):
- ARRB1 (arrestin beta 1): IDA PMID:21145390
- ARRB2 (arrestin beta 2): IDA PMID:21145390
- BDKRB2 (bradykinin receptor B2): TAS PMID:15734727; TAS PMID:16177542
- BDKRB1 (bradykinin receptor B1): TAS PMID:15734727; TAS PMID:16177542
- GRK4 (G protein-coupled receptor kinase 4): TAS PMID:15734727
- KNG1 (kininogen 1): TAS PMID:16177542

Identifier: PW:0001480
Parent terms: part of kallikrein-kinin cascade pathway
